negative regulation of cellular respiration
Macaca mulatta, Gene Ontology annotations

Any process that stops, prevents or reduces the frequency, rate or extent of cellular respiration.

Identifier: GO:1901856
Synonyms: down regulation of cellular respiration; down regulation of oxidative metabolic process; down regulation of oxidative metabolism; down-regulation of cellular respiration; down-regulation of oxidative metabolic process; down-regulation of oxidative metabolism
Parent terms: is a negative regulation of metabolic process; is a regulation of cellular respiration
Regulates: negatively regulates cellular respiration
Child terms with annotated genes: negative regulation of oxidative phosphorylation (5)
Aspect: biological process
Evidence codes: IBA biological aspect of ancestor; IEA electronic annotation

Genes annotated directly (2):
- TRAP1 (TNF receptor associated protein 1): involved in, IEA
- ETFRF1 (electron transfer flavoprotein regulatory factor 1): involved in, IBA

Further genes annotated to more specific terms (4):
- COXFA4L2 (cytochrome c oxidase hypoxia associated subunit FA4L2)
- RHOA (ras homolog family member A)
- ACTN3 (actinin alpha 3)
- MLXIPL (MLX interacting protein like)
